Disease: Burkholderia Infections
Species: Homo sapiens
Database: Rat Genome Database disease ontology annotations
Description: Infections with bacteria of the genus BURKHOLDERIA.
Identifier: DOID:9000739
Synonyms: Burkholderia Infection
Parent terms: is a Gram-Negative Bacterial Infections
Child terms with annotated genes: melioidosis (6)
Evidence codes: IGI genetic interaction

Genes annotated directly (2):
- CFTR (CF transmembrane conductance regulator): IGI PMID:28756021
- SLC26A9 (solute carrier family 26 member 9): IGI PMID:28756021

Further genes annotated to more specific terms (6):
IFNA1, IRAK3, PLAUR, SERPINF1, TLR5, TREM1
